Organism: Homo sapiens
Source: Enrichr library Rummagene signatures
Set type: gene sets mined from supplementary tables of open-access papers
Resource: https://rummagene.com/

Labelled up (358):
CD69, RGS18, LAMP3, SIGLEC14, RIGI, TRIR, PLEK, POU2AF1, GBP3, CBX4, IRF7, GPR141, PTK2B, IDO1, DDX60, MAP2K6, CEACAM7, OLIG1, STAP1, SP110, VWA7, BCL2A1, EVI2A, CTF1, ALPL,
CCDC71L, IL27, HESX1, LRRC74A, F5, MX2, STAT1, SRGN, SLC5A7, SYN1, PELI1, GLRX, IFIT1B, CEACAM6, SCP2D1, JUND, CYBB, PSG8, SH3BGRL3, ZNF385A, SCGB1A1, CXCL16, SERF2, IFITM3, FYB1,
PLAC8, ZC3HAV1, IGSF6, RASGEF1B, LST1, RHOH, LILRA6, CXCL17, NOP10, GCA, PIM2, FCN2, LILRA3, HLA-DRB3, SAMSN1, CLEC12B, SULT1B1, AQP9, PSTPIP2, C3AR1, TAFA2, FAM8A1, IL2RG, LORICRIN, UCP2,
NBN, LILRA5, VSIG10L, TASL, CA12, RNF149, USP15, GMFG, GBP5, IL17C, BCL3, LMNB1, IL1A, ANXA2R, LCE1C, PGLYRP1, WAS, JAK3, TNFAIP6, TPP1, CEACAM5, PAQR9, BBS1, HLA-DRB1, CMC2,
FCGR3B, NMI, HCAR1, KLHDC7B, GCH1, TRIM38, FGR, RASGEF1C, MXD1, IFI44L, RAB8B, TREM1, CRISP3, CXCL10, PTMS, LCE1E, LCP1, RNF19B, GPR84, RBP4, CR1, S100A8, CD38, STAT4, OAS3,
RTP4, C5AR1, AIM2, CSF2RB, P2RY14, SLC26A8, PSG9, XAF1, PILRB, LCP2, TRIM21, CYSTM1, ISG15, PFN1, PSENEN, LY96, CLEC4D, CLEC7A, ARHGDIB, CFL1, CR1L, BTBD19, H2AC8, S100A11, GNG5,
ALDH3A1, BLOC1S1, EVI2B, CCL8, HLA-DRB5, FCGR2A, CLDN2, HCK, EPSTI1, MIER1, FGL2, CDA, C6, SLAMF7, CSF3R, CSTA, MUC5AC, STRN4, IFITM2, OAS2, CACNA1E, PCGF5, OTX1, PSG3, CLEC12A,
CLEC4A, CASP5, PADI2, RSAD2, HSH2D, HAMP, IRF2, FPR1, S100A9, GTSF1, WIPF1, GPR65, CERS6, KRT81, CCL7, C1QC, PATL1, PSME3, SERPINB9, CTSE, GBP1, ADGRE1, ARL5B, EIF2AK2, LILRA1,
CSNK2B, GLDN, ALPK1, IFIT3, CEACAM1, ALOX5AP, CLEC4E, ANKRD22, PSG4, LCN2, MROH2B, UBE2L6, CASP4, PI4K2B, DCDC2C, ZBP1, MMP8, BST1, YPEL3, HBA1, HS3ST3A1, SELL, PLBD1, LPAR6, SP140,
SPTLC2, FCGR1BP, SLC39A8, CD74, LTF, PSG1, NT5C3A, FCER1G, DMBT1, TNFSF10, NCF4, SIGLEC5, RPH3A, SIRPG, FLG2, CPA5, DNAAF1, LILRA2, EOMES, RAB4B, SUCNR1, KRT72, ACSL1, SMAP2, SHFL,
PHF11, CCL11, MX1, HBA2, KCNJ2, CCL13, TREML4, APBB1IP, HLA-DRB4, FCN1, RNASE3, GNG5B, NME1, LILRB1, H2AC4, CCL19, SERPINA1, LGALS9, LILRB5, TLE4, BCL2L14, CCDC38, TFEC, TNFSF13B, MMP25,
TPSB2, GPX2, FCGR1A, HERC6, FHL3, CCR1, IFIT2, IFITM1, OLR1, BASP1, LILRA4, MGAM, RIPOR2, SAMD9L, CDHR5, DRD2, MNDA, CYP19A1, TYROBP, CYP7B1, CPLX2, PIK3AP1, FCGR3A, SPATA16, CRYAB,
CACNA1A, HLA-DQA2, OASL, CETN1, FFAR2, IFI44, SIRPB1, DOK3, PKLR, SPI1, CHI3L1, PSG7, TPSAB1, RNASE2, GNG2, CCL2, OAS1, IFIT1, USB1, CNTN2, REPS2, NFKBID, GBP2, P2RY13, GAPT,
VAX1, LRFN3, TLR1, KPRP, CHIT1, LILRB2, PSG6, DAPP1, ATP5MF, MPV17, MCTP2, LGALS9C, BIN2, SP140L, TAOK3, ACTB, TMEM154, LGALS9B, TNIP3, TMEM71, ACOD1, TNF, ZDHHC19, TNFSF14, PYHIN1,
KLHL33, IFIH1, IL1R2, HLA-DQA1, LCE1B, ARRB2, IL1RN, CD53

Gene list: PMC7719282-mmc12.xlsx-GSE147507 up-Geneid
Study: PMC7719282, GSE147507
